Organism: Mus musculus
Source: Gene Ontology annotations
Aspect: biological process
Evidence codes: IEA electronic annotation; ISO sequence orthology; ISS sequence or structural similarity

Genes annotated directly (1):
- Hpgd (hydroxyprostaglandin dehydrogenase 15 (NAD)): involved in, ISS; IEA; ISO

GO term: regulation of prostaglandin catabolic process
Any process that modulates the frequency, rate or extent of prostaglandin catabolic process.
Identifier: GO:1905828
Synonyms: regulation of prostaglandin breakdown; regulation of prostaglandin catabolism; regulation of prostaglandin degradation
Parent terms: is a regulation of lipid catabolic process
Regulates: regulates prostaglandin catabolic process
